# molybdenum cofactor cytidylyltransferase activity

Organism: Escherichia coli K-12
Source: Gene Ontology annotations
Aspect: molecular function
Evidence codes: IBA biological aspect of ancestor; IDA direct assay; IEA electronic annotation

Catalysis of the reaction: Mo-molybdopterin + CTP + H+ = Mo-molybdopterin cytosine dinucleotide + diphosphate.

Genes annotated directly (1):
- mocA (molybdenum cofactor cytidylyltransferase): enables, IDA PMID:19542235; IEA; IBA

Identifier: GO:0061602
Parent terms: is a cytidylyltransferase activity
